homophilic cell adhesion via plasma membrane adhesion molecules (GO:0007156)
Danio rerio, FishEnrichr library GO Biological Process 2018

Set type: genes annotated to a Gene Ontology biological process

Genes (44):
- cdh1 (cadherin 1, type 1, E-cadherin (epithelial))
- cdh10a (cadherin 10, type 2a (T2-cadherin))
- cdh11 (cadherin 11, type 2, OB-cadherin (osteoblast))
- cdh12a (cadherin 12a)
- cdh13 (cadherin 13, H-cadherin (heart))
- cdh15 (cadherin 15, type 1, M-cadherin (myotubule))
- cdh16 (cadherin 16, KSP-cadherin)
- cdh17 (cadherin 17, LI cadherin (liver-intestine))
- cdh18a (cadherin 18, type 2a)
- cdh18b (cadherin 18, type 2b)
- cdh19 (cadherin 19, type 2)
- cdh2 (cadherin 2, type 1, N-cadherin (neuronal))
- cdh26
- cdh27 (cadherin 27)
- cdh28 (cadherin 28)
- cdh31 (cadherin 31)
- cdh4 (cadherin 4, type 1, R-cadherin (retinal))
- cdh5 (cadherin 5)
- cdh6 (cadherin 6)
- cdh7a (cadherin 7a)
- cdh8 (cadherin 8)
- clstn1 (calsyntenin 1)
- clstn2a (calsyntenin 2a)
- clstn3 (calsyntenin 3)
- crb2a (crumbs cell polarity complex component 2a)
- crb2b (crumbs cell polarity complex component 2b)
- igsf21a (immunoglobin superfamily, member 21a)
- igsf21b (immunoglobin superfamily, member 21b)
- LOC100329245 (cadherin-7)
- ncam3 (neural cell adhesion molecule 3)
- nectin1a (nectin cell adhesion molecule 1a)
- nectin1b (nectin cell adhesion molecule 1b)
- nectin3b (nectin cell adhesion molecule 3b)
- nectin4b (nectin cell adhesion molecule 4b)
- prnpb (prion protein b)
- prnprs3 (prion protein, related sequence 3)
- pvrl2l (PVR cell adhesion molecule related 2 like)
- si:ch211-141e20
- si:ch211-214p13
- si:ch211-222f23
- si:ch73-22o12
- si:dkey-30c15
- tenm3 (teneurin transmembrane protein 3)
- tenm4 (teneurin transmembrane protein 4)
